# protein autoprocessing

Organism: Mus musculus
Source: Gene Ontology annotations
Aspect: biological process
Evidence codes: IBA biological aspect of ancestor; IDA direct assay; IEA electronic annotation; IMP mutant phenotype; ISO sequence orthology; ISS sequence or structural similarity

Processing which a protein carries out itself. This involves actions such as the autolytic removal of residues to generate the mature form of the protein.

Genes annotated directly (18):
- Shh (sonic hedgehog signaling molecule): involved in, IDA PMID:8824192; IEA
- Ihh (Indian hedgehog): involved in, IEA; ISS
- Casp4 (caspase 4, apoptosis-related cysteine peptidase): involved in, IMP PMID:30392956; IDA PMID:32109412; IEA
- Capn2 (calpain 2): involved in, ISO; IEA
- Oma1 (OMA1 zinc metallopeptidase): involved in, IDA PMID:24550258; IDA PMID:24719224
- Myrf (myelin regulatory factor): involved in, IDA PMID:30249802; IEA; IBA
- Pisd (phosphatidylserine decarboxylase): involved in, IEA
- Casp1 (caspase 1): involved in, IDA PMID:21147462; ISS; IEA; ISO
- Afg3l2 (AFG3-like AAA ATPase 2): involved in, IMP PMID:19656850
- Fam111a (family with sequence similarity 111, member A): involved in, ISS; ISO
- Ctsl (cathepsin L): acts upstream of or within, IDA PMID:1482371
- Dhh (desert hedgehog): involved in, IEA; ISS
- Pcsk9 (proprotein convertase subtilisin/kexin type 9): involved in, ISO; IEA; ISS PMID:12552133
- Pcsk2 (proprotein convertase subtilisin/kexin type 2): involved in, IDA PMID:16893422
- Myrfl (myelin regulatory factor-like): involved in, IEA; IBA
- Tmprss2 (transmembrane protease, serine 2): involved in, ISS; IBA; IEA; ISO
- Sprtn (SprT-like N-terminal domain): involved in, ISS; IEA; ISO
- Casp6 (caspase 6): involved in, ISS; IEA; ISO

Genes annotated directly: involved in, ISO (10):
- BC051665 (cDNA sequence BC051665)
- Capn1 (calpain 1)
- Casp12 (caspase 12)
- Cts3 (cathepsin 3)
- Cts8 (cathepsin 8)
- Ctse (cathepsin E)
- Ctsj (cathepsin J)
- Ctsm (cathepsin M)
- Parp1 (poly (ADP-ribose) polymerase family, member 1)
- Pcsk1 (proprotein convertase subtilisin/kexin type 1)

Genes annotated directly: involved in, IEA; ISO (4):
- F12 (coagulation factor XII (Hageman factor))
- Fxn (frataxin)
- Hjv (hemojuvelin BMP co-receptor)
- Pidd1 (p53 induced death domain protein 1)

Identifier: GO:0016540
Parent terms: is a protein processing
